Organism: Homo sapiens
Source: Probes & Drugs

Targets (6):
- KCNQ1 (potassium voltage-gated channel subfamily Q member 1): biochemical pActivity 5.58
- SCN5A (sodium voltage-gated channel alpha subunit 5): biochemical pActivity 4.74
- SCN9A (sodium voltage-gated channel alpha subunit 9): biochemical pActivity 5.06
- KCNQ3 (potassium voltage-gated channel subfamily Q member 3): biochemical pActivity 7.43
- TRPA1 (transient receptor potential cation channel subfamily A member 1): biochemical pActivity 6.48
- KCNQ2 (potassium voltage-gated channel subfamily Q member 2): biochemical pActivity 7.43

Compound: PD192095
